ZNF195 (zinc finger protein 195)
Homo sapiens, ChEA3 tissue library, hematopoietic

Content: genes co-expressed with the factor in samples of this tissue

Co-expressed genes (300):
RP11-548K12.13, RP11-178C3.1, RP11-517P14.7, ZNF816, SIGLEC28P, RP3-435K13.1, PHKBP1, RP11-812I20.2, RP11-526K21.2, CTD-2555K7.1, GPR173, PNRC2, AC017035.2, HNRNPA1P7, BCL11A, RBM34, HMGB1P21, AC133551.1, TMEM67, TP53TG3F, RP11-330C7.3, KRTAP21-4P, OR6C5P, RPS15AP3, CTAGE1,
BUB1P1, AC073987.2, ACVR1, RNF19BPX, FTH1P4, CTD-2538G9.3, ERICH4, RP11-672A2.7, KB-1433G4.1, RP11-811O14.1, OR2L8, RPL10P5, CBX3P9, AC108059.1, CTAGE15, FAM110B, DEFB115, SEPTIN14P12, AC112220.2, IGLVV-66, RPS12P15, ZNF136, IGHVIII-47-1, IGLVI-38, CELA2B,
RALGAPA1P1, CCDC83, TRMT61A, THAP5, GRIN2B, MYLK, OPN1SW, ARHGEF35, KPLCE, RCC2P8, RP11-359B20.5, SAMD5, RP11-613M5.2, OR5G3, RPL12P12, SLC6A2, CHEK2P4, EMSY, BP-21201H5.1, AARD, RIMS2, TCF23, TMEM41B, RP11-1324A7.2, AC090955.5,
FAM219B, PIK3C2G, CTD-2528L19.3, POP5, NUP210P2, CDSN, CTC-543D15.1, RP11-368M16.3, DNAJB7, AC240274.1, RP11-409K20.7, DDX25, FGF3, ZNF734P, CLCP1, CTD-2583A14.11, TPRX1P1, RPL21P120, OR2T8, RPL7P9, CEACAM7, SMN2, LL0XNC01-37G1.2, MAS1, MOGAT3,
GALNT16, ZNF773, AL353898.1, RPSAP43, KRT18P35, B3GNT2P1, SCN1A, SLC25A16, PGAM1P11, ATP6V1G1P4, IFNWP5, BEND2, RPS3AP5, RP11-363G10.3, RP11-544H14.1, TRBJ1-2, TRIM6, RP1-137F1.3, RP11-447H19.1, MCMDC2, HSFY2, OLAH, UBE2FP3, STAM2, RPL21P119,
HMGN2P8, TPM3P6, GTF3AP1, DDX4, P2RX5-TAX1BP3, DFFB, CFAP74, RP11-186O14.7, ZNF843, MYCBPAP, FRG1HP, ZMAT4, FAM120B, SH3RF2, CCDC38, ERVW-1, MDS2, ZNF157, MAPT, KLC3, GPATCH4, NTAQ1, RP11-536C10.26, PRKCI, RP1-296G17.3,
DNAH14, CMKLR2, PACS2, GGT6, RP11-203F10.6, PIWIL2, CTD-2651B20.4, PIGM, UGT8, RP11-355O1.7, AP000647.3, CMTM3, CTSV, CHEK2P3, RP11-712L6.8, RP1-223H12.5, C1QTNF2, OR7E108P, ZNF124, RP11-725G5.3, AC022210.2, TMEM134, TAS2R4, RPL29P11, TRPV3,
OPRD1, SLC60A2P1, USH2A, RP11-15G8.1, KCTD9P5, SLC28A2, ZNF726, HMGB1P10, NPFFR1, OR5AO1P, GPANK1, TSC22D2, RP11-809N15.3, DGKE, PCDHB1, ENO1P2, SULT2A1, C1QL3, SLC38A3, RBFOX3, PRKN, RPL7P1, DRAXIN, ARL5AP4, PPP1R13L,
RGS9, AGBL1, ABHD6, RPL7P23, IFT88, PRELID3A, SPIB, PDE4C, TFAP4, RP1-202I21.3, MTND1P1, RP11-564H18.1, CHEK2P5, MYH7B, RP11-475F14.1, HIGD1AP11, USHBP1, CH17-223I5.7, CYP3A137P, AC010154.2, AC137527.2, CTD-2057D4.2, ELOCP13, RP11-529J17.5, FXYD6P3,
RP11-627K11.5, AC005042.1, AC006499.9, AC007322.5, AC008622.1, AC008641.1, AC011380.1, AC012363.1, AC016734.1, AC018902.1, AC022210.1, AC026449.1, AC055866.1, AC069499.1, AC073130.2, AC091304.1, AC098784.1, AC104581.1, AC105009.1, AC126407.1, AL049872.1, AL138751.1, AL158839.1, AL356135.1, AP001888.1,
CR759815.1, CR847794.1, CT476828.15, CT476828.7, CT476828.8, CTD-2031P19.4, GU182354.5, GU182358.3, HCG19P, IGHD1-1, IGHD1-14, IGHD1-20, IGHD1-26, IGHD1-7, IGHD1OR15-1A, IGHD1OR15-1B, IGHD2-21, IGHD4-11, IGHD4-17, IGHD4-23, IGHD4-4, IGHD4OR15-4A, IGHD4OR15-4B, IGHD5-12, IGHD5-18,
IGHD5-24, IGHD5-5, IGHD5OR15-5A, IGHD5OR15-5B, IGHD6-13, IGHD6-19, IGHD6-25, IGHD6-6, IGHD7-27, IGHV1OR16-2, IGHVIII-22-2, KRT18P53, NMTRS-TGA3-1, RP1-66C13.2, RP11-145M9.2, RP11-157B13.10, RP11-23E10.5, RP11-324E6.8, RP11-395E19.5, RP11-432M8.4, RP11-435I10.6, RP11-467N20.8, RP11-552E4.4, RP6-166C19.17, RP6-166C19.18
